GO term: extracellular matrix organization involved in endocardium development
Species: Danio rerio
Database: Gene Ontology annotations
Description: A process which results in the assembly, arrangement of constituent parts, or disassembly of an extracellular matrix of the endocardium. The endocardium is an anatomical structure comprised of an endothelium and an extracellular matrix that forms the innermost layer of tissue of the heart, and lines the heart chambers.
Identifier: GO:0061148
Synonyms: extracellular matrix organisation involved in endocardium development
Parent terms: is a extracellular matrix organization; part of endocardium development
Aspect: biological process
Evidence codes: IMP mutant phenotype

Genes annotated directly (1):
- hapln1a (hyaluronan and proteoglycan link protein 1a): acts upstream of or within, IMP PMID:33616638
